GO term: NADP+ catabolic process
Species: Canis lupus familiaris
Database: Gene Ontology annotations
Description: The chemical reactions and pathways resulting in the breakdown of nicotinamide adenine dinucleotide phosphate (NADP+), a coenzyme that interconverts with its reduced form, NADPH, in many redox and biosynthetic reactions.
Identifier: GO:0006742
Synonyms: NADP (oxidized) catabolic process; NADP (oxidized) catabolism; NADP (reduced) catabolic process; NADP (reduced) catabolism; NADP breakdown; NADP catabolic process
Parent terms: is a purine nucleotide catabolic process; is a NADP+ metabolic process; is a pyridine nucleotide catabolic process
Aspect: biological process
Evidence codes: IBA biological aspect of ancestor; IEA electronic annotation

Genes annotated directly (2):
- NUDT12 (nudix hydrolase 12): involved in, IEA
- NUDT17 (nudix hydrolase 17): involved in, IBA; IEA
